# SEC61B-related polycystic liver disease

Organism: Homo sapiens
Source: GenCC gene-disease validity submissions

Genes (1):
- SEC61B (SEC61 translocon subunit beta): limited (autosomal dominant, ClinGen) PMID:28375157 PMID:28973524

Identifier: MONDO:0550003
